haptoglobin-hemoglobin complex
Homo sapiens, Harmonizome dataset COMPARTMENTS Text-mining Protein Localization Evidence Scores

A protein complex formed by the stable binding of a haptoglobin to hemoglobin. (Gene Ontology, GO_0031838)

Set type: cellular component
Association: protein-cellular component associations from automated text-mining of biomedical literature
Measurement: association by text-mining

Genes (22):
HPR, HP, CD163, TBPL1, APOL1, ARL6IP5, HPX, CD163L1, OR10A4, LMLN, ARHGAP17, ADAM17, MRS2, TNFRSF12A, HMOX1, POLL, CFB, CCL20, ALB, TF, TLR5, TRPC3
